# calcium ion binding

Organism: Mus musculus
Source: Gene Ontology annotations
Aspect: molecular function
Evidence codes: IBA biological aspect of ancestor; IDA direct assay; IEA electronic annotation; IMP mutant phenotype; IPI physical interaction; ISO sequence orthology; ISS sequence or structural similarity; NAS non-traceable author statement; TAS traceable author statement

Binding to a calcium ion (Ca2+).

Genes annotated directly (106):
- Anxa11 (annexin A11): enables, IDA PMID:12689336; IEA
- Cdh2 (cadherin 2): enables, IDA PMID:9655503; IEA
- Syt10 (synaptotagmin X): enables, IMP PMID:21496647
- Otol1 (otolin 1): enables, IDA PMID:21655225; IDA PMID:29076638
- Cps1 (carbamoyl-phosphate synthetase 1): enables, ISO; IEA
- Myl2 (myosin, light polypeptide 2, regulatory, cardiac, slow): enables, IEA; IBA; ISO PMID:11102452
- Adgrl3 (adhesion G protein-coupled receptor L3): enables, IDA PMID:26235031; IEA; ISO
- Jag1 (jagged 1): enables, NAS PMID:10551863; IEA
- Fscb (fibrous sheath CABYR binding protein): enables, IDA PMID:17855365; IEA; IBA
- Doc2b (double C2, beta): enables, IDA PMID:21521611
- Adam8 (a disintegrin and metallopeptidase domain 8): enables, IDA PMID:12372841
- Capn3 (calpain 3): enables, IDA PMID:20460380; IEA
- Amelx (amelogenin, X-linked): enables, IDA PMID:19086270
- Micu2 (mitochondrial calcium uptake 2): enables, IMP PMID:24560927; IEA; IBA; ISO
- Calm2 (calmodulin 2): enables, TAS PMID:2469574; IEA; ISS; IBA; 1 more
- Itpr3 (inositol 1,4,5-triphosphate receptor 3): enables, ISS; IBA; ISO; IEA
- Clstn1 (calsyntenin 1): enables, NAS PMID:11161476; IEA
- Grin1 (glutamate receptor, ionotropic, NMDA1 (zeta 1)): enables, IDA PMID:15663482
- S100a16 (S100 calcium binding protein A16): enables, IDA PMID:17030513; IEA; IBA; ISO
- Mmp13 (matrix metallopeptidase 13): enables, ISS; ISO; IEA
- Pdcd6 (programmed cell death 6): enables, IMP PMID:17214967; IEA; ISS; ISO
- Fam20c (FAM20C, golgi associated secretory pathway kinase): enables, IDA PMID:17369251
- Itpr2 (inositol 1,4,5-triphosphate receptor 2): enables, IBA; ISO
- Drc8 (dynein regulatory complex subunit 8): enables, IDA PMID:30933994; IEA
- Mbl2 (mannose-binding lectin (protein C) 2): enables, ISO; IEA
- Itgb1bp2 (integrin beta 1 binding protein 2): enables, IDA PMID:12965203
- Aif1 (allograft inflammatory factor 1): enables, IDA PMID:17011575; IEA; IBA
- Tgm2 (transglutaminase 2, C polypeptide): enables, NAS PMID:11274171; ISS; IEA; ISO
- Pkd2l1 (polycystic kidney disease 2-like 1): enables, IDA PMID:20408813; IEA; IBA; ISO
- Srr (serine racemase): enables, IDA PMID:12021263
- S100a4 (S100 calcium binding protein A4): enables, IDA PMID:11914069; IEA; IBA; ISO
- Cabyr (calcium binding tyrosine phosphorylation regulated): enables, TAS PMID:12801634; IDA PMID:17855365; IEA; IBA; 1 more
- Nucb2 (nucleobindin 2): enables, IDA PMID:10915798; IEA; IBA; ISO
- Ttyh3 (tweety family member 3): enables, IDA PMID:34824283
- Clec3b (C-type lectin domain family 3, member b): enables, TAS PMID:11604516; ISS; ISO
- Mctp1 (multiple C2 domains, transmembrane 1): enables, IBA; IEA; ISO
- Cib2 (calcium and integrin binding family member 2): enables, IDA PMID:18611855; IEA; IBA; ISO
- Fbn2 (fibrillin 2): enables, TAS PMID:11285249; TAS PMID:11350121; IEA
- Casq1 (calsequestrin 1): enables, IDA PMID:7945294; IEA; IBA; ISO
- Enpp1 (ectonucleotide pyrophosphatase/phosphodiesterase 1): enables, IDA PMID:23027977
- Clxn (calaxin): enables, IEA; ISO; IBA
- Adgrv1 (adhesion G protein-coupled receptor V1): enables, NAS PMID:11606593; ISO
- Efhd2 (EF hand domain containing 2): enables, IDA PMID:18346207; IEA; IBA
- Syt2 (synaptotagmin II): enables, IDA PMID:15350218
- Cetn4 (centrin 4): enables, IDA PMID:12802058; IEA; IBA
- Pcdhb6 (protocadherin beta 6): enables, IDA PMID:27161523; IEA
- H1f4 (H1.4 linker histone, cluster member): enables, ISO; IEA
- Kcnip4 (Kv channel interacting protein 4): enables, IDA PMID:19109250; IEA; IBA; ISO
- Ttyh1 (tweety family member 1): enables, IDA PMID:20634317
- Clgn (calmegin): enables, IDA PMID:8126001; IDA PMID:8188695; IDA PMID:9780330; IEA; 1 more
- Aoah (acyloxyacyl hydrolase): enables, IDA PMID:29343645; IBA; IEA; ISO
- Pcdha7 (protocadherin alpha 7): enables, IDA PMID:27161523; IEA
- S100a6 (S100 calcium binding protein A6 (calcyclin)): enables, IDA PMID:2358072; IEA; ISS; IBA; 1 more
- Lrp1 (low density lipoprotein receptor-related protein 1): enables, IDA PMID:3266596; IEA
- Guca1a (guanylate cyclase activator 1a (retina)): enables, IEA; ISS; IBA
- Sdf4 (stromal cell derived factor 4): enables, IDA PMID:8609160; IEA; IBA; ISO
- Otof (otoferlin): enables, IDA PMID:17055430; IBA
- Pcdha4 (protocadherin alpha 4): enables, IDA PMID:27161523; IEA
- Ncs1 (neuronal calcium sensor 1): enables, TAS PMID:11115393; TAS PMID:9030700; IEA; IBA; 1 more
- Syt5 (synaptotagmin V): enables, TAS; ISS; IEA; ISO
- Cab39 (calcium binding protein 39): enables, ISS PMID:8418809
- Fkbp9 (FK506 binding protein 9): enables, IDA PMID:10524204; IEA
- Smoc2 (SPARC related modular calcium binding 2): enables, IDA PMID:12741954; IEA
- Cabcoco1 (ciliary associated calcium binding coiled-coil 1): enables, IDA PMID:26990073
- Ihh (Indian hedgehog): enables, IBA; IEA; ISO
- C2cd5 (C2 calcium-dependent domain containing 5): enables, IDA PMID:21907143; IBA; IEA; ISO
- Proz (protein Z, vitamin K-dependent plasma glycoprotein): enables, TAS PMID:10829076; IEA
- S100b (S100 protein, beta polypeptide, neural): enables, NAS PMID:11891290; IEA; IBA; ISO
- Micu1 (mitochondrial calcium uptake 1): enables, IMP PMID:24560927; IEA; ISS; IBA; 1 more
- Atp2a1 (ATPase, Ca++ transporting, cardiac muscle, fast twitch 1): enables, IDA PMID:27923914; ISS; ISO; IEA
- Atp2a2 (ATPase, Ca++ transporting, cardiac muscle, slow twitch 2): enables, IDA PMID:27923914; ISO; IEA
- Fkbp7 (FK506 binding protein 7): enables, IDA PMID:9806833; IEA
- Atp2a3 (ATPase, Ca++ transporting, ubiquitous): enables, IDA PMID:27923914; IEA
- Calm1 (calmodulin 1): enables, TAS PMID:2469574; IEA; ISS; IBA; 1 more
- S100a7l2 (S100 calcium binding protein A7 like 2): enables, IBA; ISO
- Pcdh18 (protocadherin 18): enables, NAS PMID:11716507; IEA
- Cetn2 (centrin 2): enables, TAS PMID:11250075; IEA; IBA
- Cdh1 (cadherin 1): enables, IDA PMID:12460580; IEA
- Prkcsh (protein kinase C substrate 80K-H): enables, IDA PMID:27462106; IEA
- Ccdc47 (coiled-coil domain containing 47): enables, IDA PMID:17204322; IEA
- Pcdhb8 (protocadherin beta 8): enables, IDA PMID:27161523; IEA
- Spock2 (sparc/osteonectin, cwcv and kazal-like domains proteoglycan 2): enables, IEA; IBA; ISO; ISS PMID:10386950
- Enpp2 (ectonucleotide pyrophosphatase/phosphodiesterase 2): enables, IDA PMID:21240269; ISO; IEA
- Tpt1 (tumor protein, translationally-controlled 1): enables, IBA; ISO
- Oc90 (otoconin 90): enables, IDA PMID:21655225; IEA; IBA
- Efcab9 (EF-hand calcium binding domain 9): enables, IDA PMID:31056283; IEA
- Plscr3 (phospholipid scramblase 3): enables, ISS; ISO; IEA
- Calu (calumenin): enables, IDA PMID:9218460; IDA PMID:9806833; IEA; IBA; 1 more
- Egfl7 (EGF-like domain 7): enables, NAS PMID:15162510; IEA
- Calr (calreticulin): enables, IDA PMID:21652723; IDA PMID:3513762; IEA; IBA; 1 more
- Pkd2 (polycystin 2, transient receptor potential cation channel): enables, IDA PMID:20408813; IEA; IBA; ISO
- Rcvrn (recoverin): enables, IMP PMID:15173221; IEA; IBA; ISO
- Calm3 (calmodulin 3): enables, TAS PMID:2469574; IEA; ISS; IBA; 1 more
- Egfl8 (EGF-like domain 8): enables, NAS PMID:15162510; IEA
- Celsr1 (cadherin, EGF LAG seven-pass G-type receptor 1): enables, TAS PMID:12842012; IEA
- Cabs1 (calcium binding protein, spermatid specific 1): enables, IDA PMID:19208547; IEA; IBA
- Syt1 (synaptotagmin I): enables, IDA PMID:15197251; ISO; IEA
- Cib1 (calcium and integrin binding 1): enables, IEA; IBA; ISO; ISS PMID:15475008
- Prf1 (perforin 1 (pore forming protein)): enables, IDA PMID:21037563; IDA PMID:26306037; IDA PMID:35148176; IEA
- Calm4 (calmodulin 4): enables, IDA PMID:12970338; IEA; IBA
- Myo5a (myosin VA): enables, IDA PMID:15007063
- Ttyh2 (tweety family member 2): enables, IDA PMID:34824283
- Kcnip3 (Kv channel interacting protein 3, calsenilin): enables, IMP PMID:15746104; IMP (has input ChEBI:29108) PMID:15746104; IPI with ChEBI:29108 PMID:15746104; IEA; 1 more
- Tesc (tescalcin): enables, IDA PMID:14661968; IEA; ISS; IBA; 1 more
- Sparc (secreted acidic cysteine rich glycoprotein): enables, IDA PMID:3427055; IEA; IBA; ISO
- Syt4 (synaptotagmin IV): enables, IDA PMID:15197251

Genes annotated directly: enables, ISS; ISO (21):
Prss2, Atp2c1, Mbl1, Pdp1, Cpne1, Plscr1, Rph3a, Cdk5r1, Itln1, Pnliprp2, Pclo, Colec11, Atp2b2, Clec4a2, Pam, Amy2a5, Dysf, Asah2, Arsa, Nrxn1, Bcl2l10

Genes annotated directly: enables, IEA; IBA; ISO (11):
Sri, Nucb1, S100a1, Kcnip2, Dsg4, Pla2g1b, Ocm, Calb1, Calb2, Casq2, S100a7a

Genes annotated directly: enables, IEA (369):
Eps15 Dnah7b Pcdhga2 Pcdha5 Cdh9 Man1a Prrg4 Pcdhb19 Pcdhgc4 Hmcn1 Lrp1b Pamr1 Mcfd2 Pcdhga7 Cdh6 Cdh15 Rasgrp3 Egflam Pcdh15 Cdhr2 Pcdhb20 Capn13 Ninl Notch4 Pcdhgb4
Efemp2 Ppef1 Fat2 Sptan1 Efcab6 Stab2 Ccbe1 Notch3 Pcdh10 Ltbp2 Crb2 Egf Cabp7 Ehd1 Slit2 Edil3 Macf1 Ehd3 Dgkg Cd248 Scube2 Oit3 Unc13a Gnptab Pkd2l2
Prrg2 Pcdhga3 Cracr2b Myl12b Eef2k Calr3 Susd1 Plch1 Pcdhgb2 Notch1 Myl9 Pcdh11x Pcdha3 Lalba Bglap Pcdha8 Lpcat2b Pcdhga4 Sele Prrg3 Pcdhac1 Habp2 Dner Capns2 Cdhr17
Reps1 Fat4 Edem2 Thbs1 Clstn3 Ryr3 Selenon Prrg1 Cblc C1s1 Nell1 Plcb4 Lcp1 Pcdhb13 Capn12 Adgre1 Dlk2 Celsr2 Bglap3 Tnnc2 Pcdh1 Hspg2 Slc25a23 Scube1 Pcdhb10
Myl3 Efhc1 Ltbp4 Cdh20 Mmrn1 Efemp1 Ryr2 Masp2 Anxa10 Padi3 Myl1 Ppp2r3d C1s2 Cdh23 Pcdhb7 Sulf1 Cdhr3 Fstl5 Egfem1 Ldlr Edem1 Pcdhga6 Pkd1l3 Dll4 Cdh19
Umodl1 Tpo Caln1 Anxa9 Nkd2 Pcdhb21 Lrp4 Pcdhga11 Anxa7 Pla2g12b Pla2g12a Pcdhb14 Clstn2 Actn2 Capn11 Cabp2 Sulf2 Tll1 1700109H08Rik Pcdha2 Plcg1 Pros1 Efcab7 Tbc1d8b Pcdhb16
Hmcn2 Bmp1 Cblb Cdh3 Lpcat2 Myl6b Tescl Pcdh8 Slc25a25 Dnah7a Cabp4 Tchhl1 Dnah7c Pcdhgb7 Actn4 Unc13c Fstl1 Pcdhga5 Padi6 Scube3 Pcdhb9 Vwa2 Fkbp14 Pcdhb22 Pcdhb3
F10 Crb1 Ppp2r3a Efcab5 Lrp8 Capsl Fbln7 Pcdhb18 Adgre4 Necab1 Creld2 Tchh Man1a2 Crtac1 F2 Caps2 F7 Pcdhb2 Epdr1 Cdh5 Fbln2 Dlk1 Cdh22 Itsn1 Plcd4
Calr4 Fat1 Hrnr Dgka Pcdh12 Dst Tll2 Creld1 Pcdhgc3 Cdh16 Ehd2 Rptn Pcdhgc5 Cdhr4 Cgref1 Ltbp1 Dll3 Cbl Ncan Efcab15 Padi2 Cdh7 Thbs3 Anxa3 Pcdhga8
Pcdhga1 Pcdha12 Celsr3 Pkd1l2 Fbln5 Umod Heg1 Svep1 Cdh10 Cdh11 Myl4 Pcdhga12 Rhot2 Pcdh20 Nid2 Pcdh17 Pkdrej Rasef Bglap2 Fat3 Pcdhgb6 Actn3 Smoc1 Sgca Pls3
Pcdha1 Cd93 Matn1 Lrp13 Lpcat1 Nid1 Slit3 Pcdh7 Fkbp10 Nin Dag1 Cacna1e Itsn2 Fstl4 Capns1 Thbd Adgrl4 Pcdhga9 Matn2 F12 Gpd2 Pcdhb15 Tbc1d9b Efcab12 Spta1
Actn1 Adgre5 Ppef2 Necab2 Cdh4 Tbc1d9 Dll1 Eps15l1 Pcdha11 Jag2 Plcb2 Bcan Pcdhb4 Anxa5 Efcc1 Ppp3r1 Edem3 Pcdhgb5 Cdh26 Plcb3 Calm5 Pcdha10 Nkd1 Cacna1b Pcdh19
Dgkb Cabp5 Spata21 Ltbp3 Megf6 Megf8 Pcdha9 Gm63953 Reps2 Vldlr Efhb Cdh8 Egfl6 Dchs1 Efcab10 Cdhr1 Man1b1 Pcdhac2 Slit1 Rab11fip3 Pef1 Rab11fip4 Gas6 Notch2 Vwce
Matn4 Pcdha6 Cubn Pcdhb17 Ppp3r2 Necab3 Sned1 Myl6 Vcan Plch2 Flg2 Slc25a54 Cdh17 Pcdh9 Efcab8 Matn3 Plcz1 Thbs2 P4htm Gm63964 Stab1 Unc13b Capn9 Proc Cdh18
Rasgrp2 Anxa2 Pcdhb5 Efcab3 Pcdhb12 Cdh13 Pcdhga10 Anxa6 Pcdhgb1 Cdhr18 Rhbdl3 Pls1 Usp32 Ehd4 Cdh12 Pcdhb1 Npnt Zzef1 Pcdhb11

Genes annotated directly: enables, IEA; IBA (47):
Dsc3 Scgn Dsg2 Pla2g2c Guca1b Cetn3 Dchs2 Pla2g2f Calml4 Pla2g4d Mylpf Myl10 Canx S100a10 Calml3 Dsc1 S100a11 S100a8 Pla2g2d Pla2g4e Vsnl1 Ncald Gm5849 Rcn1 Hpcal4
S100a9 Micu3 Myl7 Dsg1b Hpcal1 Dsg3 Cetn1 Crnn S100g Dsc2 Sparcl1 Pla2g10 Spock3 Efhd1 Pla2g4f Rcn2 Dsg1c Efcab11 Aif1l Pla2g4b Pla2g5 Dsg1a

Genes annotated directly: enables, ISO (37):
- Mmp8 (matrix metallopeptidase 8)
- Dmp1 (dentin matrix protein 1)
- Snca (synuclein, alpha)
- Try10 (trypsin 10)
- Clec4a3 (C-type lectin domain family 4, member a3)
- Gch1 (GTP cyclohydrolase 1)
- Prss3 (serine protease 3)
- Clec4a1 (C-type lectin domain family 4, member a1)
- Aoc1l3 (amine oxidase copper containing 1-like 3)
- Grm7 (glutamate receptor, metabotropic 7)
- Nsf (N-ethylmaleimide sensitive fusion protein)
- Pitpnm2 (phosphatidylinositol transfer protein, membrane-associated 2)
- Slc9a1 (solute carrier family 9 (sodium/hydrogen exchanger), member 1)
- Cadps (Ca2+-dependent secretion activator)
- Amy2a1 (amylase 2a1)
- Clec4a4 (C-type lectin domain family 4, member a4)
- Acan (aggrecan)
- Asph (aspartate-beta-hydroxylase)
- Aoc1l1 (amine oxidase copper containing 1-like 1)
- Plscr2 (phospholipid scramblase 2)
- Plscr1l1 (phospholipid scramblase 1 like 1)
- Ttn (titin)
- Prss3l (serine protease 3 like)
- Amy1 (amylase 1, salivary)
- Atp5f1b (ATP synthase F1 subunit beta)
- Aoc1l2 (amine oxidase copper containing 1-like 2)
- Itlnb (intelectin b)
- Try4 (trypsin 4)
- Ptma (prothymosin alpha)
- Prss1l (serine protease 1 (trypsin 1) like)
- Cd69 (CD69 antigen)
- Syt7 (synaptotagmin VII)
- Mgmt (O-6-methylguanine-DNA methyltransferase)
- Aoc1 (amine oxidase, copper-containing 1)
- Nucleolin (nucleolin multifunctional protein)
- Try5 (trypsin 5)
- Runx1 (runt related transcription factor 1)

Genes annotated directly: enables, ISS; IEA; ISO (27):
- Acer3 (alkaline ceramidase 3)
- Alpl (alkaline phosphatase, liver/bone/kidney)
- Aspn (asporin)
- Astn2 (astrotactin 2)
- Baiap3 (BAI1-associated protein 3)
- Camkk2 (calcium/calmodulin-dependent protein kinase kinase 2, beta)
- Cd320 (CD320 antigen)
- Cemip2 (cell migration inducing hyaluronidase 2)
- Clec4e (C-type lectin domain family 4, member e)
- Clec4n (C-type lectin domain family 4, member n)
- Enpp3 (ectonucleotide pyrophosphatase/phosphodiesterase 3)
- Gjb2 (gap junction protein, beta 2)
- Glce (glucuronyl C5-epimerase)
- Hpgds (hematopoietic prostaglandin D synthase)
- Ids (iduronate 2-sulfatase)
- Loxl2 (lysyl oxidase-like 2)
- Melk (maternal embryonic leucine zipper kinase)
- Naaladl1 (N-acetylated alpha-linked acidic dipeptidase-like 1)
- Pon1 (paraoxonase 1)
- Ppp3cb (protein phosphatase 3, catalytic subunit, beta isoform)
- Sell (selectin, lymphocyte)
- Tgm3 (transglutaminase 3, E polypeptide)
- Tnfaip6 (tumor necrosis factor alpha induced protein 6)
- Tpd52 (tumor protein D52)
- Trpm2 (transient receptor potential cation channel, subfamily M, member 2)
- Trpm4 (transient receptor potential cation channel, subfamily M, member 4)
- Vil1 (villin 1)

Genes annotated directly: enables, IEA; ISS; IBA; ISO (14):
- Chp1 (calcineurin-like EF hand protein 1)
- Chp2 (calcineurin-like EF hand protein 2)
- Cib3 (calcium and integrin binding family member 3)
- Cib4 (calcium and integrin binding family member 4)
- Gca (grancalcin)
- Hpca (hippocalcin)
- Kcnip1 (Kv channel-interacting protein 1)
- Pla2g2e (phospholipase A2, group IIE)
- Pla2g4a (phospholipase A2, group IVA (cytosolic, calcium-dependent))
- Pvalb (parvalbumin)
- Rcn3 (reticulocalbin 3, EF-hand calcium binding domain)
- S100a5 (S100 calcium binding protein A5)
- Spock1 (sparc/osteonectin, cwcv and kazal-like domains proteoglycan 1)
- Tnnc1 (troponin C, cardiac/slow skeletal)

Genes annotated directly: enables, IEA; ISO (42):
Anxa8, Pitpnm1, Alox8, Galnt3, Hrc, Duox1, Apcs, Plcd1, Nol3, Itga5, S100z, Man1c1, Tkt, Mgp, Cant1, Anxa4, Crp, Pitpnm3, Duox2, C1ra, Itgb1, Lpl, Gsn, Fbn1, Iqgap1,
Capn2, Cabp1, Plcb1, Cdh24, Rasgrp1, Fbln1, Sncb, Thbs4, Ret, Anxa13, Spp1, Tubb4a, Aoc3, Comp, Mmp12, Braf, C1rb

Genes annotated directly: enables, ISS; IBA; ISO (4):
S100a13, Stim1, Pcp4, Esyt2

Genes annotated directly: enables, ISS (4):
- Ryr1 (ryanodine receptor 1, skeletal muscle)
- Slc8a1 (solute carrier family 8 (sodium/calcium exchanger), member 1)
- Trpm5 (transient receptor potential cation channel, subfamily M, member 5)
- Pnliprp1 (pancreatic lipase related protein 1)

Genes annotated directly: enables, IEA; ISS; ISO (17):
- Agrn (agrin)
- Anxa1 (annexin A1)
- Capn1 (calpain 1)
- Cdhr5 (cadherin-related family member 5)
- Cracr2a (calcium release activated channel regulator 2A)
- F9 (coagulation factor IX)
- Lrp2 (low density lipoprotein receptor-related protein 2)
- Masp1 (MBL associated serine protease 1)
- Nell2 (NEL-like 2)
- Padi1 (peptidyl arginine deiminase, type I)
- Padi4 (peptidyl arginine deiminase, type IV)
- Rgn (regucalcin)
- Rhot1 (ras homolog family member T1)
- Selp (selectin, platelet)
- Slc25a12 (solute carrier family 25 (mitochondrial carrier, Aralar), member 12)
- Slc25a13 (solute carrier family 25 (mitochondrial carrier, adenine nucleotide translocator), member 13)
- Slc25a24 (solute carrier family 25 (mitochondrial carrier, phosphate carrier), member 24)

Genes annotated directly: enables, IBA (8):
- Pla2g4c (phospholipase A2, group IVC (cytosolic, calcium-independent))
- Sntn (sentan, cilia apical structure protein)
- S100a3 (S100 calcium binding protein A3)
- S100a14 (S100 calcium binding protein A14)
- S100a2 (S100 calcium binding protein A2)
- Esyt3 (extended synaptotagmin-like protein 3)
- Esyt1 (extended synaptotagmin-like protein 1)
- Itpr1 (inositol 1,4,5-trisphosphate receptor 1)

Genes annotated directly: enables, ISS; IBA; IEA; ISO (5):
- Casr (calcium-sensing receptor)
- Dhh (desert hedgehog)
- Mctp2 (multiple C2 domains, transmembrane 2)
- Shh (sonic hedgehog signaling molecule)
- Stim2 (stromal interaction molecule 2)

Shown not to apply (3):
- Syt11 (synaptotagmin XI): enables, ISS
- Itih4 (inter alpha-trypsin inhibitor, heavy chain 4): enables, IDA PMID:11803570
- Chordc1 (cysteine and histidine rich domain containing 1): enables, IDA PMID:12965203

Complexes and other annotated entities (18):
- Matrilin-1 complex: enables, NAS PMID:15075323
- Cardiac troponin complex: enables, IDA PMID:31954841
- Thrombospondin 1 complex: enables, NAS PMID:16099885
- mu-Calpain complex: enables, NAS PMID:16411745
- Matrilin-2 complex: enables, NAS PMID:15075323
- Thrombospondin 3 complex: enables, NAS PMID:15094115
- Thrombospondin 2 complex: enables, NAS PMID:15094115
- Ryanodine 1 complex: enables, IDA PMID:7621815
- Ryanodine 2 complex: enables, IDA PMID:12324472
- Laminin211-nidogen complex: enables, NAS PMID:3109910
- NMDA receptor complex, GluN1-GluN2A-GluN2B: enables, ISS
- M-Calpain complex: enables, NAS PMID:9271093
- Matrilin-4 complex: enables, NAS PMID:15075323
- Laminin221-nidogen complex: enables, NAS PMID:3109910
- Laminin111-nidogen complex: enables, NAS PMID:3109910
- Matrilin-3 complex: enables, NAS PMID:15075323
- Matrilin-1 - Matrilin-3 complex: enables, NAS PMID:15075323
- Cav1 (caveolin 1, caveolae protein): enables, ISS

Identifier: GO:0005509
Parent terms: is a metal ion binding
Child terms with annotated genes: calcium ion binding involved in regulation of presynaptic cytosolic calcium ion concentration (2); calcium ion binding involved in regulation of postsynaptic cytosolic calcium ion concentration (1)
